Organism: Mus musculus
Source: miEAA, KEGG mature

microRNAs (90):
- mmu-miR-216a-5p
- mmu-miR-466l-5p
- mmu-miR-466d-3p
- mmu-miR-26a-5p
- mmu-miR-3103-3p
- mmu-miR-216b-5p
- mmu-miR-466m-3p
- mmu-miR-129-5p
- mmu-miR-467b-5p
- mmu-miR-758-3p
- mmu-miR-152-3p
- mmu-miR-96-5p
- mmu-miR-301b-3p
- mmu-miR-340-5p
- mmu-miR-466i-5p
- mmu-miR-466o-3p
- mmu-miR-297b-5p
- mmu-miR-669n
- mmu-miR-5112
- mmu-miR-669c-3p
- mmu-miR-19b-3p
- mmu-miR-34b-5p
- mmu-miR-329-3p
- mmu-miR-466n-5p
- mmu-miR-17-5p
- mmu-miR-301a-3p
- mmu-miR-712-5p
- mmu-miR-148b-3p
- mmu-let-7b-5p
- mmu-miR-466c-3p
- mmu-miR-7b-5p
- mmu-miR-451a
- mmu-miR-181a-5p
- mmu-miR-466k
- mmu-miR-130a-3p
- mmu-miR-149-5p
- mmu-miR-466e-3p
- mmu-miR-297c-5p
- mmu-miR-19a-3p
- mmu-miR-202-5p
- mmu-miR-223-3p
- mmu-miR-425-5p
- mmu-miR-9-5p
- mmu-miR-3085-3p
- mmu-miR-669f-3p
- mmu-miR-204-5p
- mmu-miR-297a-5p
- mmu-miR-466q
- mmu-miR-1306-5p
- mmu-miR-592-5p
- mmu-miR-466f-3p
- mmu-miR-1958
- mmu-miR-297b-3p
- mmu-miR-362-3p
- mmu-miR-182-5p
- mmu-miR-5101
- mmu-miR-30e-5p
- mmu-miR-3064-5p
- mmu-miR-706
- mmu-miR-3470a
- mmu-miR-466d-5p
- mmu-miR-467g
- mmu-miR-331-3p
- mmu-miR-128-3p
- mmu-miR-467f
- mmu-miR-672-3p
- mmu-miR-129-1-3p
- mmu-miR-148a-3p
- mmu-miR-541-5p
- mmu-miR-130b-3p
- mmu-miR-466b-3p
- mmu-miR-1199-5p
- mmu-miR-466n-3p
- mmu-miR-466i-3p
- mmu-miR-574-5p
- mmu-miR-376c-3p
- mmu-miR-1896
- mmu-miR-324-3p
- mmu-miR-669m-3p
- mmu-miR-339-5p
- mmu-miR-15a-5p
- mmu-miR-760-5p
- mmu-miR-466a-3p
- mmu-miR-539-5p
- mmu-miR-24-3p
- mmu-miR-1b-5p
- mmu-miR-129-2-3p
- mmu-miR-466p-3p
- mmu-miR-686
- mmu-miR-136-5p

microRNA set: Nicotine addiction
